microRNA: gga-miR-6614-3p
Species: Gallus gallus
Database: miRDB v6.0
Method: targets predicted by MirTarget, scored from 50 to 100; a score above 80 is most likely real

Predicted targets, score 80 to 90 (40):
- DGKE (diacylglycerol kinase epsilon)
- ARHGEF3 (Rho guanine nucleotide exchange factor 3)
- PPP1CC (protein phosphatase 1 catalytic subunit gamma)
- MYD88 (MYD88 innate immune signal transduction adaptor)
- HN1 (hematological and neurological expressed 1)
- N4BP1 (NEDD4 binding protein 1)
- POMP (proteasome maturation protein)
- ZFHX4 (zinc finger homeobox 4)
- AP1AR (adaptor related protein complex 1 associated regulatory protein)
- TSPAN6 (tetraspanin 6)
- IDS (iduronate 2-sulfatase)
- FHIP2A (FHF complex subunit HOOK interacting protein 2A)
- KCNA6 (potassium voltage-gated channel subfamily A member 6)
- TMEM201 (transmembrane protein 201)
- GRK3 (G protein-coupled receptor kinase 3)
- RBFOX1 (RNA binding fox-1 homolog 1)
- SPCS2 (signal peptidase complex subunit 2)
- ATP2B1 (ATPase plasma membrane Ca2+ transporting 1)
- YTHDF3 (YTH N6-methyladenosine RNA binding protein 3)
- PRPF38B (pre-mRNA processing factor 38B)
- WBSCR17 (Williams-Beuren syndrome chromosome region 17)
- NEIL3 (nei like DNA glycosylase 3)
- SH2D3C (SH2 domain containing 3C)
- STXBP5 (syntaxin binding protein 5)
- ING2 (inhibitor of growth family member 2)
- CRIM1 (cysteine rich transmembrane BMP regulator 1)
- RAB10 (RAB10, member RAS oncogene family)
- ZCCHC24 (zinc finger CCHC-type containing 24)
- ZNF423 (zinc finger protein 423)
- ELAVL2 (ELAV like RNA binding protein 2)
- ZC4H2 (zinc finger C4H2-type containing)
- LOC418667 (granulocyte-macrophage colony-stimulating factor receptor subunit alpha-like)
- HSP90B1 (heat shock protein 90 beta family member 1)
- POMGNT1 (protein O-linked mannose N-acetylglucosaminyltransferase 1 (beta 1,2-))
- SAV1 (salvador family WW domain containing protein 1)
- CRIPT (CXXC repeat containing interactor of PDZ3 domain)
- CANX (calnexin)
- ANKRD33B (ankyrin repeat domain 33B)
- PLXNA4 (plexin A4)
- WDFY2 (WD repeat and FYVE domain containing 2)

Predicted targets, score 90 to 100 (18):
SEC22B, PTPN1, KCNQ5, DHX58, NDUFAF1, CMTR1, OPRD1, NOS1, C6orf89, TDP2, NR2F1, DPH6, BRD1, FBXO28, KIF3A, LOC427400, PCDH17, WDFY3

Transcript models since retired from RefSeq, score 80 or more (21):
XM_003641234, XM_004939917, XM_004940366, XM_015275832, XM_015277279, XM_015280233, XM_015280736, XM_015283899, XM_015286093, XM_015287964, XM_015289637, XM_015292400, XM_015292729, XM_015292730, XM_015294874, XM_015295103, XM_015296332, XM_015297716, XM_414155, XM_417596, XM_422021
